Organism: Gallus gallus
Source: miRDB v6.0
Method: targets predicted by MirTarget, scored from 50 to 100; a score above 80 is most likely real

Predicted targets, score 80 to 90 (62):
A1CF, AADAT, ADAM12, ADRB2, ARHGAP42, C12orf75, C1GALT1, CCNT2, CENPQ, CEP112, CNTNAP5, DNAJB9, DPH6, ETV6, FAM161B, FBXL7, FGF7, FRMD5, GAS7, GLI3, GPATCH2, HPS5, HSPA13, JAZF1, KBTBD11,
KCNA6, KCNJ6, LMO4, LOC427973, LYPD1, MAN1A1, MFSD1, MOCOS, MYCT1, NPR3, NR6A1, NUAK2, PAPD5, PBLD, PCMT1, PDGFRA, PDPK1, PEX5L, PFDN4, PIM3, PKIB, PPM1E, PURA, SH3BGRL3, SLC38A2,
SOGA1, TBC1D5, TFAP2B, TINAG, TMEM185B, TRAPPC8, UBE3C, UPF1, WDSUB1, XKR6, ZNF148, ZNF384

Predicted targets, score 90 to 100 (40):
ABL2, ACTBL2, ADAMTS20, ADD3, ATP10A, CCPG1, CMTM3, COLQ, DCLK1, DIP2B, DTNB, EHMT1, FAR1, FRS2, GXYLT1, IFITM5, IGFBP5, IPMK, ITM2B, LARP1, LARP4, MSI2, NFATC1, NFATC2, NT5DC1,
PHF6, PPME1, RALB, RBM18, RBM24, SCAMP4, SLC45A4, STRN3, TASOR2, TEX2L, TMEM121, TMEM41B, TMEM8B, TNFSF10, VAPB

Transcript models since retired from RefSeq, score 80 or more (53):
XM_003643977 XM_004947259 XM_015278653 XM_015278743 XM_015281398 XM_015281556 XM_015281557 XM_015281561 XM_015281819 XM_015283874 XM_015283877 XM_015283878 XM_015283879 XM_015283887 XM_015283889 XM_015284116 XM_015284470 XM_015284514 XM_015284550 XM_015284551 XM_015284831 XM_015285229 XM_015285235 XM_015285237 XM_015285818
XM_015286360 XM_015287939 XM_015287980 XM_015289820 XM_015289967 XM_015290240 XM_015290375 XM_015291885 XM_015293465 XM_015294439 XM_015294440 XM_015296167 XM_015296168 XM_015296170 XM_015296171 XM_015296172 XM_015296173 XM_015296176 XM_015296177 XM_015296178 XM_015296180 XM_015296182 XM_015296183 XM_015296185 XM_415707
XM_419232 XM_419832 XM_424482

microRNA: gga-miR-6595-5p
